# PMC5291205-srep41905-s3.xlsx-LPS Datasets gmx-Unnamed 6 IRF6

Organism: Homo sapiens
Source: Enrichr library Rummagene transcription factors
Set type: gene sets mined from supplementary tables of open-access papers
Resource: https://rummagene.com/

Genes (208):
PMAIP1, NEURL3, IGLON5, WARS1, IFIT2, DNAAF1, RECK, MELK, APOBEC3F, IFITM1, ZNF91, GBP5, DTX3L, PDGFRL, LILRB2, DDN, CCL4L1, EPSTI1, GBP3, NAMPT, TRAF1, NR4A3, IL15, AIM2, NUPR1,
STAT1, GCH1, MAPK11, CYP27B1, PLAT, ZNF729, BATF2, APOBEC3B, IFIT3, NT5C3A, DCP1A, CGAS, NLRC5, BCL2A1, IRF7, CA13, MICA, ZNF99, PTGER4, LY6K, FERMT2, LILRA4, IL15RA, CSRP2, OAS2,
MYD88, HS3ST3B1, LILRA1, ADGRL3, ZC3H12C, SERPING1, CD38, IFIT1B, USP42, DRAM1, CCKAR, CTXN1, NCOA7, BCL2L14, IFI27L1, DUSP5, CCL8, SFT2D2, FSD1L, TOR1B, SLFN5, LILRA6, NFKBIZ, CFLAR, RTP4,
FNDC5, ZNF107, ATF5, CELA1, TNFSF15, TNIP2, RSAD2, IDO1, SLC31A2, CCL5, SOCS3, MFN1, SGPP2, NXN, STX11, ATP6V1G3, TNFAIP6, UBE2L6, SLC25A28, ARHGAP22, IRF1, USP18, HERC6, ATP10A, TMEM74B,
CR1, HOXB1, BLZF1, CACHD1, IFI27, ADPRM, GPD2, MICB, PI4K2B, CASP7, PNPT1, CR1L, OASL, PPM1K, CCL1, CD48, CKAP4, GBP1, RAB29, IFIT1, LILRA3, RIGI, NEMP1, ITGB8, GMPR,
DACT3, ATF3, GBP2, TMEM268, MTHFD2, PARP9, PLPPR2, TRIM26, CSRNP2, SP110, TRIM69, MX2, SRGAP2, FAM135A, MASTL, CCL4L2, ISG15, F3, ERRFI1, TRIM56, OVOL3, IFIH1, CXCL11, APOBEC3H, RHEBL1,
LILRA2, TNFSF10, CDKL1, BMP2, PLS3, TCF7L2, SDR9C7, CD274, NUB1, TTC39B, IRAK2, LILRB1, VEGFC, GTPBP1, BIRC3, SLAMF7, GRB10, HOMER1, IFI44, ADAMTS10, APOBEC3D, USP25, OSM, SELENBP1, DYNLT1,
ACSL1, IL1B, BRIP1, SOD2, POM121L12, GRHL1, SLC41A2, CNP, IFITM3, USP41P, MX1, OAS1, NIM1K, CCL4, DNAJC22, APOL6, APOBEC3G, CD80, MCOLN2, XAF1, IFI27L2, IFI44L, ELF4, FUT4, DEFB124,
ZNF208, CDK17, LILRB5, USP2, C1GALT1, TENT4A, CMPK2, ISG20

Study: PMC5291205
